microRNA set: PLEKHB2
Species: Homo sapiens
Database: miEAA, NPInter mature

microRNAs (98):
hsa-miR-1246, hsa-miR-126-3p, hsa-miR-1260a, hsa-miR-1260b, hsa-miR-1304-5p, hsa-miR-132-3p, hsa-miR-1324, hsa-miR-137-3p, hsa-miR-155-3p, hsa-miR-185-3p, hsa-miR-202-3p, hsa-miR-2115-3p, hsa-miR-2116-3p, hsa-miR-2117, hsa-miR-212-3p, hsa-miR-214-3p, hsa-miR-217-5p, hsa-miR-218-1-3p, hsa-miR-25-3p, hsa-miR-302b-3p, hsa-miR-302d-3p, hsa-miR-30a-3p, hsa-miR-30b-3p, hsa-miR-30c-1-3p, hsa-miR-30d-3p,
hsa-miR-30e-3p, hsa-miR-31-3p, hsa-miR-3128, hsa-miR-3133, hsa-miR-3137, hsa-miR-3148, hsa-miR-3150a-3p, hsa-miR-3153, hsa-miR-3175, hsa-miR-3192-5p, hsa-miR-32-3p, hsa-miR-324-3p, hsa-miR-326, hsa-miR-330-3p, hsa-miR-335-3p, hsa-miR-342-3p, hsa-miR-34c-3p, hsa-miR-361-3p, hsa-miR-363-3p, hsa-miR-365a-3p, hsa-miR-365b-3p, hsa-miR-367-3p, hsa-miR-369-3p, hsa-miR-371a-3p, hsa-miR-374a-3p,
hsa-miR-374b-3p, hsa-miR-4277, hsa-miR-4305, hsa-miR-4312, hsa-miR-466, hsa-miR-483-3p, hsa-miR-489-3p, hsa-miR-491-3p, hsa-miR-499a-3p, hsa-miR-500a-3p, hsa-miR-505-3p, hsa-miR-513c-5p, hsa-miR-517-5p, hsa-miR-532-3p, hsa-miR-545-3p, hsa-miR-548a-3p, hsa-miR-548c-3p, hsa-miR-548d-3p, hsa-miR-548e-3p, hsa-miR-548f-3p, hsa-miR-548j-5p, hsa-miR-548k, hsa-miR-548n, hsa-miR-548p, hsa-miR-548s,
hsa-miR-548w, hsa-miR-548x-3p, hsa-miR-551b-3p, hsa-miR-557, hsa-miR-569, hsa-miR-578, hsa-miR-597-5p, hsa-miR-603, hsa-miR-615-3p, hsa-miR-619-3p, hsa-miR-630, hsa-miR-641, hsa-miR-655-3p, hsa-miR-656-3p, hsa-miR-664a-3p, hsa-miR-874-3p, hsa-miR-877-3p, hsa-miR-888-3p, hsa-miR-889-3p, hsa-miR-92a-1-5p, hsa-miR-92b-3p, hsa-miR-944, hsa-miR-96-3p
